# Golgi-associated vesicle

Organism: Homo sapiens
Source: Gene Ontology annotations
Aspect: cellular component
Evidence codes: IBA biological aspect of ancestor; IDA direct assay; IEA electronic annotation; IMP mutant phenotype; ISS sequence or structural similarity; TAS traceable author statement

Any vesicle associated with the Golgi complex and involved in mediating transport within the Golgi or between the Golgi and other parts of the cell.

Genes annotated directly (15):
- LRRK2 (leucine rich repeat kinase 2): located in, IDA (part of cerebral cortex neuron) PMID:24510904
- APP (amyloid beta precursor protein): located in, ISS
- MAP6 (microtubule associated protein 6): is active in, IBA
- GNRH1 (gonadotropin releasing hormone 1): located in, IEA
- VPS41 (VPS41 subunit of HOPS complex): located in, IMP PMID:11412045
- CHIC2 (cysteine rich hydrophobic domain 2): is active in, IBA | located in, IEA
- AP1G2 (adaptor related protein complex 1 subunit gamma 2): located in, IDA PMID:9762922
- STK26 (serine/threonine kinase 26): located in, IDA (part of intestinal epithelial cell) PMID:22797597
- OCRL (OCRL inositol polyphosphate-5-phosphatase): located in, TAS PMID:1840503
- ACR (acrosin): located in, IEA
- SCFD1 (sec1 family domain containing 1): located in, ISS
- MAP6D1 (MAP6 domain containing 1): is active in, IBA | located in, IEA
- COPB1 (coat protein complex I subunit beta 1): located in, TAS PMID:1840503; IEA
- ADAM10 (ADAM metallopeptidase domain 10): located in, IDA PMID:12475894
- TYR (tyrosinase): located in, TAS PMID:10823941

Further genes annotated to more specific terms (81):
- AP4B1 (adaptor related protein complex 4 subunit beta 1)
- RAB8A (RAB8A, member RAS oncogene family)
- GOPC (golgi associated PDZ and coiled-coil motif containing)
- ZDHHC17 (zDHHC palmitoyltransferase 17)
- CLTC (clathrin heavy chain)
- RAB14 (RAB14, member RAS oncogene family)
- ZDHHC13 (zDHHC palmitoyltransferase 13)
- PACSIN1 (protein kinase C and casein kinase substrate in neurons 1)
- SPG21 (SPG21 abhydrolase domain containing, maspardin)
- ITM2B (integral membrane protein 2B)
- TGOLN2 (trans-golgi network protein 2)
- KDELR1 (KDEL endoplasmic reticulum protein retention receptor 1)
- AP1G1 (adaptor related protein complex 1 subunit gamma 1)
- GPHRA (golgi pH regulator A)
- ATP7A (ATPase copper transporting alpha)
- RAB8B (RAB8B, member RAS oncogene family)
- KDELR3 (KDEL endoplasmic reticulum protein retention receptor 3)
- SLC18A3 (solute carrier family 18 member A3)
- SLC2A4 (solute carrier family 2 member 4)
- AP1S3 (adaptor related protein complex 1 subunit sigma 3)
- IGF2R (insulin like growth factor 2 receptor)
- RAB12 (RAB12, member RAS oncogene family)
- CLTCL1 (clathrin heavy chain like 1)
- TMED2 (transmembrane p24 trafficking protein 2)
- RHOQ (ras homolog family member Q)
- AP1B1 (adaptor related protein complex 1 subunit beta 1)
- CNGA4 (cyclic nucleotide gated channel subunit alpha 4)
- PI4KA (phosphatidylinositol 4-kinase alpha)
- VMA22 (vacuolar ATPase assembly factor VMA22)
- SPPL2C (signal peptide peptidase like 2C)
- AP2A1 (adaptor related protein complex 2 subunit alpha 1)
- TMED3 (transmembrane p24 trafficking protein 3)
- CLTA (clathrin light chain A)
- AP1M1 (adaptor related protein complex 1 subunit mu 1)
- PKD1 (polycystin 1, transient receptor potential channel interacting)
- SPPL2B (signal peptide peptidase like 2B)
- AP1S2 (adaptor related protein complex 1 subunit sigma 2)
- NCALD (neurocalcin delta)
- COPB2 (coat protein complex I subunit beta 2)
- RAB27B (RAB27B, member RAS oncogene family)
- AFTPH (aftiphilin)
- BNIP1 (BCL2 interacting protein 1)
- COPG1 (coat protein complex I subunit gamma 1)
- SPPL2A (signal peptide peptidase like 2A)
- CLRN1 (clarin 1)
- CLBA1 (clathrin binding box of aftiphilin containing 1)
- KDELR2 (KDEL endoplasmic reticulum protein retention receptor 2)
- CIDEB (cell death inducing DFFA like effector b)
- DIPK2A (divergent protein kinase domain 2A)
- USE1 (unconventional SNARE in the ER 1)
- COPA (coat protein complex I subunit alpha)
- RASSF9 (Ras association domain family member 9)
- FURIN (furin, paired basic amino acid cleaving enzyme)
- COPG2 (coat protein complex I subunit gamma 2)
- AP2B1 (adaptor related protein complex 2 subunit beta 1)
- VMA12 (vacuolar ATPase assembly factor VMA12)
- CSPG5 (chondroitin sulfate proteoglycan 5)
- ARCN1 (archain 1 coat protein complex I subunit delta)
- SPPL3 (signal peptide peptidase like 3)
- CNGB1 (cyclic nucleotide gated channel subunit beta 1)
- SORT1 (sortilin 1)
- SCYL1 (SCY1 like pseudokinase 1)
- NRGN (neurogranin)
- STEAP2 (STEAP2 metalloreductase)
- CFTR (CF transmembrane conductance regulator)
- COPZ1 (coat protein complex I subunit zeta 1)
- TMED10 (transmembrane p24 trafficking protein 10)
- CNGA2 (cyclic nucleotide gated channel subunit alpha 2)
- RHO (rhodopsin)
- BACE1 (beta-secretase 1)
- CLTB (clathrin light chain B)
- RAB13 (RAB13, member RAS oncogene family)
- AP1M2 (adaptor related protein complex 1 subunit mu 2)
- COPZ2 (coat protein complex I subunit zeta 2)
- AP1S1 (adaptor related protein complex 1 subunit sigma 1)
- GJA1 (gap junction protein alpha 1)
- COPE (coat protein complex I subunit epsilon)
- TMED9 (transmembrane p24 trafficking protein 9)
- SYNRG (synergin gamma)
- PACS1 (phosphofurin acidic cluster sorting protein 1)
- TMED7 (transmembrane p24 trafficking protein 7)

Identifier: GO:0005798
Parent terms: is a cytoplasmic vesicle
Child terms with annotated genes: COPI-coated vesicle (25); trans-Golgi network transport vesicle (40); Golgi-associated vesicle membrane (59); Golgi-associated vesicle lumen (1)
